HAGH (Homo sapiens): relations recorded in curated interaction databases

HAGH interacts with AAR2 (BioGRID) [PMID 28515276]; ABCA13 (BioGRID) [PMID 26344197]; ACSS3 (BioGRID) [PMID 35831314]; AIFM1 (IntAct/BioGRID) [PMID 29568061]; APOBEC3A (IntAct/BioGRID) [PMID 32296183]; APP (BioGRID) [PMID 21832049]; ATXN3 (BioGRID) [PMID 30455355]; AURKAIP1 (IntAct/BioGRID) [PMID 29568061]; AURKB (IntAct/BioGRID) [PMID 29568061]; BAG3 (BioGRID) [PMID 23824909]; BAP1 (BioGRID) [PMID 35446349]; BCAR1 (BioGRID) [PMID 33001583]; BET1 (IntAct/BioGRID) [PMID 29568061]; BST2 (IntAct/BioGRID) [PMID 21988832]; CFL2 (BioGRID) [PMID 35831314]; CIT (BioGRID) [PMID 31586073]; CKM (BioGRID) [PMID 33961781]; COPS5 (BioGRID) [PMID 31950832]; COX4I1 (IntAct/BioGRID) [PMID 29568061]; CTSB (BioGRID) [PMID 34709727]; CTSS (BioGRID) [PMID 34709727]; DPP4 (BioGRID) [PMID 34709727]; DUSP3 (BioGRID) [PMID 35831314]; EEA1 (IntAct/BioGRID) [PMID 29568061]; EPHA1 (IntAct/BioGRID) [PMID 35384245].
HAGH interacts with ESR1 (IntAct/BioGRID) [PMID 35140242]; ETFA (BioGRID) [PMID 35831314]; FLT3 (IntAct/BioGRID) [PMID 35384245]; FSCN1 (BioGRID) [PMID 35831314]; GATA4 (IntAct/BioGRID) [PMID 35140242]; GOLGA2 (IntAct/BioGRID) [PMID 29568061]; HK1 (IntAct/BioGRID) [PMID 29568061]; HSPA8 (BioGRID) [PMID 32687490]; HSPD1 (IntAct/BioGRID) [PMID 29568061]; HSPE1 (BioGRID) [PMID 26344197]; KHSRP (BioGRID) [PMID 35831314]; KIF14 (BioGRID) [PMID 31586073]; KIF20A (BioGRID) [PMID 31586073]; LACTB2 (BioGRID) [PMID 26344197]; LMNA (IntAct/BioGRID) [PMID 29568061]; MAPT (IntAct) [PMID 35063084]; MGST3 (IntAct/BioGRID) [PMID 29568061]; MYOC (BioGRID/HPRD) [PMID 16289162]; MYOD1 (IntAct/BioGRID) [PMID 35140242]; NKX2-5 (IntAct/BioGRID) [PMID 35140242]; PCMT1 (BioGRID) [PMID 35831314]; PCNA (IntAct) [PMID 26030842]; PDK1 (IntAct/BioGRID) [PMID 29568061]; PFN1 (BioGRID) [PMID 35831314]; PIH1D1 (BioGRID) [PMID 28515276].
HAGH interacts with PLEKHA4 (BioGRID) [PMID 31091453]; PLGRKT (IntAct/BioGRID) [PMID 29568061]; PPIA (BioGRID) [PMID 35831314]; PPP1R16B (IntAct/BioGRID) [PMID 28330616]; PRKN (BioGRID) [PMID 35256949]; PSMA1 (IntAct/BioGRID) [PMID 29568061]; PTRH2 (BioGRID) [PMID 29568061]; PYGM (BioGRID) [PMID 33961781]; RAB11A (IntAct/BioGRID) [PMID 29568061]; RAB5A (IntAct/BioGRID) [PMID 29568061]; RAB9A (IntAct/BioGRID) [PMID 29568061]; RAF1 (BioGRID) [PMID 36244648]; RNF4 (BioGRID) [PMID 29180619]; RPS6 (IntAct/BioGRID) [PMID 29568061]; S100A11 (BioGRID) [PMID 35831314]; SFXN1 (IntAct/BioGRID) [PMID 29568061]; SHANK3 (IntAct/BioGRID) [PMID 21653829]; SMAD5 (IntAct/BioGRID) [PMID 35140242]; SOD1 (IntAct/BioGRID) [PMID 29128334]; SOX4 (IntAct/BioGRID) [PMID 35140242]; TERF2IP (IntAct/BioGRID) [PMID 21044950]; TFRC (BioGRID) [PMID 34709727]; TMEM192 (BioGRID) [PMID 33545068]; TOMM22 (IntAct/BioGRID) [PMID 29568061]; TRIM67 (BioGRID) [PMID 36215168].
HAGH interacts with ZRANB1 (BioGRID) [PMID 35944360].